phytosphingosine biosynthetic process
Macaca mulatta, Gene Ontology annotations

The chemical reactions and pathways resulting in the formation of phytosphingosine, (2S,3S,4R)-2-aminooctadecane-1,3,4-triol.

Identifier: GO:0071602
Synonyms: phytosphingosine anabolism; phytosphingosine biosynthesis; phytosphingosine formation; phytosphingosine synthesis
Parent terms: is a phytosphingosine metabolic process; is a polyol biosynthetic process; is a sphingoid biosynthetic process
Aspect: biological process
Evidence codes: IBA biological aspect of ancestor; IEA electronic annotation

Genes annotated directly (1):
- ACER3 (alkaline ceramidase 3): involved in, IBA; IEA
